phosphopantothenoylcysteine decarboxylase activity
Aspergillus nidulans FGSC A4, Gene Ontology annotations

Catalysis of the reaction: N-[(R)-4-phosphonatopantothenoyl]-L-cysteinate + H+ = CO2 + pantetheine 4'-phosphate.

Identifier: GO:0004633
Parent terms: is a carboxy-lyase activity
Aspect: molecular function
Evidence codes: IBA biological aspect of ancestor

Genes annotated directly (2):
- ANIA_04305 (putative flavoprotein): enables, IBA
- ANIA_01767 (uncharacterized protein): enables, IBA
